Ryanodine receptor 1 (RYR1)
Therapeutic Target Database, discontinued target

Gene: RYR1
Synonyms: Type 1 ryanodine receptor; Skeletal muscle-type ryanodine receptor; Skeletal muscle ryanodine receptor; Skeletal muscle calcium release channel; RyR1; RyR; RYR-1; RYDR; Cardiac muscleryanodine receptor-calcium release channel; Cardiac muscle-type ryanodine receptor; Brain-type ryanodine receptor; Brain ryanodine receptor-calcium release channel
Class: Ryanodine-inositol 1,4,5-triphosphate receptor calcium channel
Function: Repeated very high-level exercise increases the open probability of the channel and leads to Ca(2+) leaking into the cytoplasm. Can also mediate the release of Ca(2+) from intracellular stores in neurons, and may thereby promote prolonged Ca(2+) signaling in the brain. Required for normal embryonic development of muscle fibers and skeletal muscle. Required for normal heart morphogenesis, skin development and ossification during embryogenesis. Calcium channel that mediates the release of Ca(2+) from the sarcoplasmic reticulum into the cytoplasm and thereby plays a key role in triggering muscle contraction following depolarization of T-tubules.

Drugs by highest clinical status
Discontinued in Phase 2: ARM036 (modulator)
Discontinued in Phase 1: CDP-1050 (modulator)
Investigative: Benzyloxycarbonyl-glycylryanodine (inhibitor); Ruthenium red (antagonist); (O10eq)-beta-alanyl-anhydro-ryanodine (inhibitor); GLYCYLRYANODINE (inhibitor); N-methyl ryanodine-succinamidate (inhibitor); Ryanodine (antagonist); Di-Benzyloxycarbonyl-guanidino acetylryanodine (inhibitor); (O10eq)-beta-guanidinopropionylryanodine (inhibitor); (O10eq)-guanidino acetylryanodine (inhibitor); (O10eq)-beta-alanylryanodine (inhibitor); ANHYDRORYANIDINE (inhibitor); (O10eq)-Benzyloxycarbonyl-beta-alanylryanodine (inhibitor)
